Adult Lymphoma
Homo sapiens, Harmonizome dataset DisGeNET Gene-Disease Associations

Link: https://www.disgenet.org/browser/0/1/0/C1332206
Set type: disease
Association: gene-disease associations curated from genetic association studies
Measurement: genetic association by data aggregation from genome-wide association and other genetic association studies

Genes (1085):
ITGAM, AIRE, RAG1, ASS1, TYRO3, ATRAID, AHI1, RBM14, TNFRSF10B, IL6, NCR3LG1, FAS, CORO1A, HSPA1L, PRLR, BCL2L11, DGKZ, UVRAG, PDGFRB, MRC1, ALOX15, MAP3K7, KDM6A, ATF7IP, DNER,
KRIT1, TMEM97, MUL1, GRN, COMMD3-BMI1, CAMKMT, MEFV, HVCN1, ABO, SH3BP4, H4C1, NR4A3, CLTC, CTNNB1, HMGB2, CXCL9, POU5F1, CD48, ZFX, TNFRSF10A, SERPINA9, CLEC4D, IDH2, ASRGL1, MKI67,
TNFRSF8, CASP10, AKT1, SERPING1, RASGRP1, CD22, BMI1, DPP9, CD1D, CCL20, KIR3DL1, LOC102724971, NOS2, EPHA7, CDKN2C, CD99, RHOJ, AHR, ANPEP, STAT5A, ADA, MTG1, SLPI, IGH, JAK1,
TRAF1, HSP90B1, LOC102723407, LAMTOR1, PIAS2, SYK, MTA1, STAT4, MAP3K19, CDKN1A, PASD1, CCL17, NCAM1, EIF3K, MAPK14, G6PD, MARCKSL1, H4C4, RBM14-RBM4, NLRP3, STS, MYH14, SUB1, NUTM1, CIB1,
BTG2, TNFRSF4, MAFK, RICTOR, TLE2, TP53, CDK7, NDUFAB1, ADA2, MMP9, ENG, AR, SH2D1A, NGF, IL1RN, CNTNAP1, UBR5, BGN, DLC1, KLRD1, AICDA, BSG, HMMR, CCND3, CHGA,
ISL1, TRAF3, CDC25B, ATN1, AXL, TPPP2, NOTCH2, CTLA4, XRCC3, APOE, CASP2, F8, IAPP, CAPN1, YY1, FCGR2A, HSPH1, EIF4EBP1, IL17A, RUNX2, RB1, PMEL, CDK6, PAEP, ABCC1,
CALR, H4C2, GEMIN4, CD34, SPP1, TARP, CDK9, VWF, CD2AP, SPG7, SLC35A2, KAT6A, NINL, BECN1, GH1, RAD54B, WEE1, ENOSF1, GSTP1, DOHH, EP300, SEC14L2, ADAM19, CUX1, THOP1,
PTPN6, CD247, FBN1, ESR1, PML, IL22, FOXO1, TBC1D9, EIF4A1, TCL1B, KIR2DS2, FOSB, TLR9, IGK, BAK1, ZC3H12D, ALPI, GSTT1, ISCU, CRK, RTL10, PRF1, CD70, MME, IL17RB,
SLC35B2, MCAT, MRPL28, VTCN1, P3H3, AKT2, MAD1L1, TP63, NOMO1, KMT2A, CMTM1, H4C12, BUB1B, HPSE, CNTN2, PAX8, IKBKB, XRCC6, H4C11, HBB, ODF1, TP53INP2, MAPK1, MYCN, KIR2DS1,
FCRL4, BRAF, CLU, IFNA13, NBN, TRB, ULBP1, CCDC51, PIK3CG, GSTM1, GEM, MTX1, SOX11, FOXO4, NFKBIA, TREX1, LEF1, CDKN2B, IL1A, SNCA, KIF14, SHBG, PSMD9, RPSA, SPART,
VEGFA, CASR, CD68, RNF34, PINX1, HLA-DRB1, SEL1L, SENP1, E2F1, CD274, B2M, HSPA5, PCNA, NAT1, PFDN5, IL5, EIF4A2, CD40LG, P2RX7, SMUG1, ABRAXAS1, TLE3, JAG1, RORB, PIM1,
PTK2B, NCR1, RUMY2, CSF2, MEF2B, IRF1, F9, IL3RA, CALM1, IL33R, KLRC1, IL21, CES2, OPRK1, UHRF1, COX8A, IL15, CDC42BPB, GNLY, HERPUD1, H4C15, SERPINF1, DES, MDM2, PIK3CB,
MTSS1, ELF4, SULT1E1, NSF, LBR, LY6K, STMN1, IL10RA, SERPINA1, UCHL1, CD37, HPGDS, RRBP1, CD14, PTGS2, VCAM1, PDCD1LG2, LGALS3, NXT1, MPO, MIXL1, PDCD1, LCK, S100A8, IL27,
ASPG, CDC25A, TFRC, HAVCR2, CCND2, LTB, DCTN3, JUND, AFP, RCAN1, MAPK3, CPOX, EPAS1, TCL1A, ARRB1, WAS, PIK3CA, SETD3, TJP1, CETP, COMT, NFE2L3, SNRPN, CD28, CCR6,
CD74, BAD, GNA12, STAB1, RHOA, DDIT3, SMYD2, CCL19, SMARCAL1, DCLRE1C, TNFRSF18, NOTCH1, BMP6, SART3, BRD4, GRB2, SMCHD1, TK1, ESR2, APEX1, CARTPT, MPL, NFKB2, CTAG1B, LUM,
KRT20, TNFSF8, FCGR3A, EZH2, DLL1, JUNB, MECP2, PRKCB, CCR7, PLSCR4, APOBEC3G, HSPB8, SPN, STXBP2, CXCL16, SST, VIP, ZBTB17, ABCE1, SGCE, ACE, REL, LXN, SOD2, TIMP2,
CLEC10A, PIMREG, ACVRL1, MTAP, NOTCH3, RBL2, CASP5, GH2, TLE4, MYDGF, SLC16A1, SMARCA4, BMP4, MTOR, PKNOX1, TRIM13, ERCC2, TGFB1, SMARCA1, IRF7, STAT2, UCK2, AURKB, HCST, PDLIM7,
CCND1, HYAL2, TSG101, GSK3B, TMTC3, CD55, PTK2, UBE2I, CBLL2, CD38, IL9R, ALPP, GCSAM, CR2, H4C5, MYCBP, TP73, HSF1, USO1, GCG, ETS1, SF3B6, ARHGAP24, TYMS, CD46,
RNASE7, ARID3A, TNFSF13, TICAM2, TRRAP, CARD11, IL2, H4C3, DNTT, NR1I2, PPP1R15A, KLHDC8B, CDC42, CNOT2, ELANE, HRAS, ALK, PLEKHO1, MAD2L1, BAX, TINF2, MAP3K20, TNFRSF1B, SYVN1, DDR1,
TMED7-TICAM2, NT5E, WWOX, H4C9, POLE3, TNFRSF14, FGFR3, CEBPA, SKP2, PNP, ANXA5, CFLAR, ST14, NOCT, CXCL12, BRD2, RGS13, NPC1, CASP8, HDAC2, ZNRD2, PDGFRA, GZMB, KDM2B, TLR1,
CD44, LNX2, TNFRSF13C, SIRT1, KRT222, TLR7, PSMB6, RTEL1, APC, CDCA7, RUMY1, BCL2A1, EWSR1, PGPEP1, IRF5, FOS, MSH2, GDE1, BRCA1, DNMT3A, HMGB1, HIF1A, SLC19A1, TLE1, PPID,
CMA1, WDR48, ADAM28, CXCL10, CALM3, NAT2, KCNRG, COX5A, SLC16A4, NRP1, COIL, ETV5, WIPF1, PBK, MAOA, PYCARD, HLA-A, APAF1, RPP14, FOXP1, PTPN22, CA12, XPA, CDK4, BCL2,
CDKN2D, PRTN3, ACOX1, H4C14, PON1, GPI, XRCC1, FCER2, IL1B, CTAG1A, CXCR3, ICAM1, UCP1, UBE2B, SELE, ICOS, DIABLO, IFNA1, HS3ST2, TIGAR, TRG, MLYCD, CD3G, DAPK1, RELN,
IRS1, ANXA2, ZNF197, EGFR, CSNK2A1, CFL1, UNC13D, AMELX, CALM2, PER2, CCL3, PTEN, PRDM1, IBTK, KIR3DL2, FKBP1A, ZMYM2, DNMT3B, ATMIN, EPHX1, CD59, PRAME, GNL3, ALOX12, ABCB5,
GPR34, TLX1, LGALS1, LAIR1, MST1R, LAMTOR2, SHH, LYL1, TBL1XR1, OAS3, SETD2, RAC1, NFATC1, POU2F2, RPL22, CD79A, XPO1, CSF1R, CXCL13, TNFSF14, IL21R, ATR, SLC27A5, PTGDR, PLXNA2,
CCDC34, FCRL5, MYD88, TNFRSF9, H4C13, TGFA, PLK4, CDK2, NR1I3, NQO1, CSF1, LPXN, INSM1, VOPP1, HLA-C, CD79B, ZNF608, IL17D, BLNK, FN1, E2F8, CSNK2A2, CAMLG, MTHFR, ADM,
IL18, CYP1A1, TNFRSF10C, NCR3, MAP2K1, CYP4V2, REG1A, RNASE3, PRC1, RAB7B, HBZ, JAK2, BIRC3, AHSA1, DYNC1H1, ATF2, PRKN, HACE1, CTPS1, PRKAR1A, HDAC9, STAT3, IL2RG, TIMP1, GDNF,
PPP1R3A, DICER1, RCOR1, DLX5, SLAMF1, HSH2D, IDH1, TRPV2, MSH3, LAMC2, SLC22A2, PTPRC, FES, SPATA2, PTGDR2, HPR, BCL10, CXADR, INPP4B, PREP, RAD23B, ADGRG7, TPM3, SGPP1, FLT4,
SLC7A5, MVD, GLB1, CASZ1, FMNL1, RUNX3, HSPA1A, MAPK8, CD47, MIP, TGFBR1, FH, BCL2L1, RAG2, CCR2, MCL1, INSM2, CD226, PTK7, MBL2, MTR, ABCB6, SATB1, EGR1, NANOG,
TFAM, RECQL4, CREBBP, PRDX1, BTLA, EIF4G2, THBS1, ARRB2, GUCY2D, TNFRSF17, PSMB9, PTPN13, TIAM1, PAX5, IL4, MDM4, TERF1, AMH, CAT, DNASE1, NME1, DLEC1, ERBB2, CASP1, PLK1,
NR2C2, BCL6, CDK2AP2, NTRK1, POLDIP2, AHRR, SLCO6A1, NDUFA13, EPHB2, GBA1, GSTK1, IL7, TNFRSF13B, RARA, ANP32B, SSX2B, TMEM176A, GPX1, SMAD1, CLEC4C, ITGA4, RNF2, TET2, SPIB, DHX32,
ISYNA1, DCTN6, RPE65, SLC7A4, RASSF1, SLC2A3, ABL1, CXCR4, WLS, CBFA2T3, USE1, HEXA, PRMT5, IGF1, CDH1, RBM45, PLEKHA2, STING1, LGALS7B, CSF3, NR3C1, SLC2A1, ZEB1, ETV7, CDK1,
EIF6, PIM2, MLH1, EIF1AX, BUB1, VCP, ITGB2, CX3CL1, GRAP2, IL1R1, RAE1, ATM, UCN, CDKN2A, NEDD8, BTK, PPIA, POMC, ATF7, S100A4, CFDP1, DIXDC1, TNFAIP3, BCL11A, ENO2,
TCP1, MXI1, INAFM2, GNA13, TNFSF13B, BCL11B, TLX2, ANXA8L1, MUM1, IL10, PHB2, TIRAP, CASP3, IL25, NXF1, BCR, EPM2A, DDX53, JAK3, PTPN11, PHLPP1, ODC1, ERVW-1, SET, ABCB1,
PIGK, C1QBP, EGR3, TNFSF11, CDKN1B, PIK3CD, ACTB, SETX, PTPN2, HSPA2, ZAP70, MLKL, BRCA2, TRIM21, POU2AF1, INPP5D, SOAT1, TRIM65, GAS6, GLIS2, SRI, STK38, HSPA1B, CRTC2, TNFRSF6B,
CEL, GRIA3, SLC16A3, KLF4, RUNX1, BTG1, CCL2, HFE, RHOH, RET, RBP1, RAF1, CKS1B, ERCC5, TELO2, MALT1, ACSF3, PTGES, CHD1, MAGT1, PPARG, TFG, FASLG, TRAF6, FIP1L1,
EGF, TNFSF10, SMAD5, MVP, GOT2, SSB, TLR3, NPM1, HDAC4, BCOR, LRP1, STAT5B, STK4, DCK, HTR1A, H4C6, IFNG, TPX2, ALLC, LGALS7, KMT2D, NCF1, NR0B2, CREBZF, FCGR3B,
MCTS1, MGMT, SPRY2, SOS1, GFI1, RIT1, RGS1, RTN4R, F10, CCR5, BLM, CASP9, MT-CO2, PDCD2, FMOD, H4C16, CX3CR1, HMBS, FOXP2, GPR65, CCN4, RNF19A, HGF, CCL5, TP53BP2,
RFC1, FOXP3, LAG3, RIPK4, ROR1, KIR2DL4, KIT, PTPRA, HDAC7, TYK2, CREB1, ASCC2, CYP2B6, STAT6, SNAP25, IFI27, IRAK1, PDE4A, ANXA8, MET, APOBEC3B, CD27, IL13, GADD45A, RASGRF1,
FRS2, S100A9, KLRC4-KLRK1, ARR3, HLA-B, BMF, DDX4, ETV6, PGF, SOCS3, SND1, IRF4, DYNLL1, CD33, BACH2, AIMP2, FGFR1, GSK3A, CACUL1, XBP1, HSP90AA1, ZFP36, NOS1, RAD51B, STAT1,
LYN, CHP1, SMAD2, TTR, LMNA, LRP12, CKAP4, AQP3, IGL, TMED7, KRAS, RAB7A, CLTA, TNF, PARP9, KLRK1, ISG20, IL24, CD19, HDAC6, IL12RB1, NF1, MSH6, XIAP, HLA-G,
SSX2, ZBTB7A, EPHA4, CCL4, SMC3, FLNB, FLT3, CD40, ERG, EEF1E1, DCC, ITK, F11R, JUN, CXCL8, CBX7, PPIG, WNT5A, CRP, CYP17A1, MUC1, PKD2L1, H2AX, SPHK2, PSMD2,
PTGDS, GRM3, ITGAX, FGF6, NT5DC3, COPS5, SERPINA5, CD80, LOC105379528, GJB2, H4C8, NFKB1, NPR2, CHEK1, PALB2, DDX6, ANXA1, KLF2, TWIST1, IL23A, DERL3, PTPN1, ICAM3, TAL1, UTP3,
IL9, CCAR1, MYC, PRL, MS4A1, ITM2B, TXLNA, IL2RA, RC3H1, NR4A1
